Gene set: MG(0:0/20:4(8Z,11Z,14Z,17Z)/0:0)
Species: Homo sapiens
Database: Harmonizome dataset HMDB Metabolites of Enzymes
Link: http://www.hmdb.ca/metabolites/HMDB11549
Set type: metabolite
Association: protein-metabolite associations by manual literature curation
Measurement: association by literature curation

Genes (8):
ACP6 AGK ENPP6 LIPE MGLL MOGAT1 MOGAT2 MOGAT3
